# Hint1

Organism: Mus musculus
Source: miEAA, NPInter mature

microRNAs (2):
mmu-miR-205-5p mmu-miR-6240
